inositol 1,4,5-trisphosphate-gated calcium channel activity
Dictyostelium discoideum, Gene Ontology annotations

Enables the transmembrane transfer of a calcium ion by a channel that opens when inositol 1,4,5-trisphosphate (IP3) has been bound by the channel complex or one of its constituent parts.

Identifier: GO:0005220
Synonyms: inositol 1,4,5-trisphosphate-sensitive calcium-release channel activity; inositol-1,4,5-trisphosphate receptor activity; InsP3 receptor; IP3 receptor activity
Parent terms: is a intracellularly gated calcium channel activity
Aspect: molecular function
Evidence codes: IEA electronic annotation

Genes annotated directly (1):
- iplA (Ca2+ channel): enables, IEA
